# abnormal vitamin homeostasis

Organism: Mus musculus
Source: Mouse Genome Informatics, Mammalian Phenotype annotations of single-gene genotypes

anomaly in the processes involved in the maintenance of an internal equilibrium of organic substances found in food and are not synthesized by the body and are necessary in trace amounts for normal metabolic function

Genes whose perturbation gives this phenotype (6):
- Bco1 (beta-carotene oxygenase 1): Bco1<tm1Dnp>/Bco1<tm1Dnp> PMID:17855355
- Cd320 (CD320 antigen): Cd320<Gt(CC0426)Wtsi>/Cd320<Gt(CC0426)Wtsi> PMID:23430977
- Hip1 (huntingtin interacting protein 1): Hip1<tm5.1(HIP1)Tsr>/Hip1<tm5.1(HIP1)Tsr> PMID:30224518
- Slc23a1 (solute carrier family 23 (nucleobase transporters), member 1): Slc23a1<tm1Mlev>/Slc23a1<+> PMID:20200446
- Slc52a3 (solute carrier protein family 52, member 3): Slc52a3<tm2a(KOMP)Wtsi>/Slc52a3<tm2a(KOMP)Wtsi> PMID:27272163
- Ubiad1 (UbiA prenyltransferase domain containing 1): Ubiad1<tm1.1Thka>/Ubiad1<tm1.1Thka> PMID:25127365; Ubiad1<tm1.1Thka>/Ubiad1<+> PMID:25127365

Further genes annotated to more specific terms (60):
Abca1, Abca4, Abcb4, Adh7, Akr1a1, Akr1b1, Aldh1l1, Aldh1l2, Aldh7a1, Cblif, Cldn16, Cyp24a1, Cyp27a1, Cyp2r1, Cyp7a1, Dgat1, Dhfr, Dhrs3, Fgf23, Folr1, Galnt3, Gc, Gldc, Gulo, Hcfc1,
Kcp, Kl, Lasp1, Lrat, Mmut, Mthfd1, Mthfs, Pdxp, Phex, Pitpna, Pltp, Rarg, Rbp1, Rbp2, Rbp4, Rbp7, Rdh1, Rgn, Rho, Sik3, Slc19a3, Slc23a2, Slc25a32, Slc34a1, Slc34a2,
Slc34a3, Slc44a4, Snx10, Stra6, Tcirg1, Tgif1, Trpv5, Ttpa, Ttr, Vdr

Identifier: MP:0004019
Parent terms: is a abnormal homeostasis
Child terms with annotated genes: abnormal vitamin absorption (5); abnormal response to vitamins (5); abnormal vitamin level (57); abnormal methylmalonic acid level (3)
